# MAX (MYC associated transcriptional regulator X)

Organism: Homo sapiens
Source: ChEA3, Enrichr query co-occurrence library
Content: the 300 genes that most often appear with the factor in gene lists submitted for enrichment analysis

Co-occurring genes (298):
NCOA3, MYC, BHLHE40, FOS, JUN, STAT3, STAT1, TRAF3, EGR1, HOOK2, CDKN1A, CEBPB, KLF6, MCL1, JUNB, HIF1A, ACTB, YWHAZ, HSPA8, DDIT4, IRF1, NR3C1, NFKBIA, CTDSP2, SP1,
AURKB, PXDN, MRPS7, FOXO3, PDPK1, JUND, POLR1B, RUNX1, KLF4, CREB1, ETS1, TXNIP, CCND1, YY1, SMAD3, DDR2, MRPS12, BTG1, EPRS1, PRNP, FOSL2, HSP90AA1, PIK3R1, NCOR2, ATF3,
ITM2C, EFNA2, POLR1G, ZFP36L1, NFKB1, CITED2, MXI1, BCL2L1, DUSP6, ACTN1, CTNNB1, GAPDH, GNPDA1, ID2, MYH9, SGK1, BCL6, VIM, PABPC1, EP300, UBC, CD44, NFE2L2, TCF7L2, B2M,
HMGA1, VEGFA, RARA, FANCA, RELA, YBX1, IRF2, PKN1, ARID5B, HNRNPU, PLPPR3, DUSP12, LRIG1, SMAD7, PRKCSH, EEF1A1, RTN4, MRTFA, SQSTM1, XBP1P1, TP53, SOD2, PKM, GADD45A, NPM1,
NUCLEOLIN, FTH1, HOOK1, CCND2, CREBBP, ENO1, AHNAK, MYB, ETS2, TCF7L1, LMNA, PML, EZR, ZFP36L2, ATF4, GADD45B, THBS1, ACTG1, GLUL, CALM1, MBNL1, NAMPT, SLC2A1, UBTF, DNPEP,
HHAT, PITRM1, ZFP36, BTG2, CD47, DDX17, AKT1, EEF2, HSP90AB1, LDHA, FYN, YWHAE, CELSR1, DHX15, FOXP1, SMAD2, HSPA5, KPNB1, TPM1, MDM2, CEBPD, HSPB1, SMAD4, ETV6, SLC38A1,
CFL1, RXRA, MTCH1, NDRG1, CXCR4, ALDOA, DLEC1, RHOB, SLC38A2, TGIF1, COLEC11, HDAC1, PARP1, PSMA7, CD9, ARF4, TFRC, ANXA2, HNRNPK, PTEN, NAP1L1, SREBF1, FLNB, GNAS, MAT2A,
HSPD1, SMARCA4, EPAS1, ANXA1, PTPN1, ITGB1, NFIL3, MAPK1, FN1, PGAP3, APP, NFIC, LONP1, TPM3, IGF1R, MXD1, MEF2D, GSK3B, RBM39, CHEK2, MLF2, TAGLN2, CSNK1A1, ARID1A, DDX5,
CLIC4, SFPQ, TCF12, HSPA9, TUBB2A, EGFR, TSC22D1, UBE2D3, DNAJA1, HMGB1, RNASE1, ESR1, LYN, ATM, JAK2, NCOR1, TOP1, HSPH1, DPYSL2, FLNA, MAFF, CCND3, WNK1, HNRNPA2B1, HSPA4,
SRSF2, SOCS3, FOXO1, JAK1, MAPK14, PFKFB3, ZFHX3, SPTBN1, RBPJ, LGALS3, SMIM29, BCL2, BRCA1, EZH2, UGCG, TGFBR2, WARS1, IRS2, TNFAIP3, RB1, LGALS1, KLF13, STAT2, GRB2, MEF2C,
TPT1, NR5A1, NFIA, TINAGL1, RHOA, PICALM, BCLAF1, HMOX1, VCL, CHD4, GATD3, PCNA, IL6ST, CDK6, PRDM1, IVNS1ABP, SP3, MEF2A, FGFR1, POLR2A, RPS24, SLC3A2, TBL1XR1, UBE2I, GTF2B,
DDOST, PIGU, EIF4G2, SMARCA2, NR4A1, TSC22D3, HDAC2, DDIT3, PTMA, S100A10, IRF2BP2, HERPUD1, PTP4A3, CIRBP, PFN1, CFLAR, NFIB, CTSD, NPPC, P4HB, RPS14, JARID2, SF3B1
